Organism: Homo sapiens
Source: Enrichr library GWAS Catalog 2025
Set type: genes mapped to variants associated with a trait
Resource: https://www.ebi.ac.uk/gwas

Genes (98):
A4GALT, ABCA6, ABO, ACO1, AFF1, AK1, AP3D1, ATP2B4, BCAS3, CACNA1C, CCDC27, CLDN14, CRHR1, DCDC1, DENND2B, DENND4A, DNAH2, DNM3, EGLN1, EGLN2, EPO, ESR2, EXOC3, EXOC8, FBLN1,
FCGR2B, GLIS3, GMDS, GMPR, GNB2, GPRC5A, HBS1L, HDGFL2, HFE, HK1, HLA-A, HLA-C, KCNN4, KLF7, KLHL29, LUC7L, MIDEAS, MITF, MTX1, MYRF, NASP, NDUFAF6, NRG4, NT5DC2, NYAP1,
PFAS, PFKM, PIEZO1, PLCG1, PNPLA3, POMP, POP7, PPARG, PRKAG2, PRKAR1B, PRKCE, PROX1, PSD4, PTBP1, RAB11A, RANBP10, RCN3, RGS14, RIGI, RREB1, RSPO3, SBF2, SH2B3, SHROOM3, SIM2,
SLC39A8, SLC4A1, SMAD7, SPATA33, STK36, TFCP2L1, TFR2, TMEM258, TMPRSS6, TRIM58, TRPS1, UGT8, UVRAG, VAV2, VEGFA, VLDLR, VMP1, WNT3, WNT7B, ZC3H4, ZNF12, ZNF641, ZNRF3

Set: HEMOGLOBIN CONCENTRATION
